Gene list: RNA polymerase I core factor complex
Species: Homo sapiens
Database: Harmonizome dataset COMPARTMENTS Text-mining Protein Localization Evidence Scores 2025
Description: A RNA polymerase I-specific transcription factor complex that is required for the transcription of rDNA by RNA polymerase I. In yeast the complex consists of Rrn6p, Rrn7p, and Rrn11p. (Gene Ontology, GO_0070860)
Link: http://amigo.geneontology.org/amigo/term/GO:0070860
Set type: cellular component
Association: protein-cellular component associations from automated text-mining of biomedical literature
Measurement: association by text-mining

Genes (85):
EBLN2, ZNF311, TAF1B, GTF2B, TAF1D, CWF19L2, CCN6, TAF1C, TAF1A, HMGXB3, AUH, RBMX, BPNT1, HSDL2, SCUBE3, PDHA2, RRN3, SAMD8, HGD, PKNOX2, TECPR2, PRKAR1B, GTF2IRD1, MECR, ALG13,
SBF1, ZRANB1, RGS3, TRIM23, POLR2J, HSD17B8, HPD, TTC1, NBEA, TAF12, POLR2E, INSRR, KCNN2, PAICS, POLR1D, OXSM, P3H1, HMGCL, KMO, CELF2, POLR2C, BRD1, SGK3, PUM1, LPAR3,
NPY2R, ACAA1, EPHA5, POLI, TNIP1, ACADS, MCAT, COL7A1, WWOX, PDHB, NSD1, FLCN, GGPS1, CAPN3, NUP214, FSTL1, ECHS1, HTR2C, PDHA1, OGDH, TBP, GSR, IL10RA, IREB2, CIITA,
TRPM8, GNAS, ITK, SCN8A, TRIM28, PRKCD, EPHB2, RAPGEF3, TFPI, ACACA
